Gene list: neuropathy
Species: Homo sapiens
Database: Harmonizome dataset GeneRIF Biological Term Annotations
Description: A nervous system disease that is located in the nervous system. (Experimental Factor Ontology, EFO_0004149)
Set type: biological term
Association: gene-biological term associations from literature-supported statements describing functions of genes
Measurement: association by literature curation

Genes (193):
AARS1, ABCG2, ACE, ADRA2B, AGER, AGT, AGTR1, ALB, ANO10, APOE, APTX, ARTN, ATL1, ATP7A, B2M, BAG3, BANK1, BLK, BSCL2, CACNA1A, CASP3, CCNH, CCT5, CD1A, CD1E,
CEP72, CKB, CNTF, CNTN2, CTDP1, CYP2C8, CYP7B1, DMPK, DNM2, DNMT1, DPYSL5, DYNC1H1, EDN1, EGFR, EGR2, ENO2, EPHX1, FAS, FCGR2B, FGD4, FIG4, GAN, GAP43, GARS1, GAST,
GCH1, GDAP1, GJB1, GLO1, GP1BA, GRIA3, GRIK1, GSTM1, GSTT1, HARS1, HFE, HIF1A, HINT1, HMBS, HSPA4, HSPB1, HSPB3, HSPB8, HSPD1, IFNG, IL10, IL4, INF2, ITGB3, KARS1,
KCNS1, KIF1A, LITAF, LMNA, LYST, MAG, MAPT, MFN2, MME, MMP9, MPZ, MT-ATP6, MT-ATP8, MT-ND1, MT-ND2, MT-ND4, MT-ND5, MT-ND6, MT-TT, MTHFR, MTM1, MTRFR, MYH14, MYOT, NDUFA1,
NDUFB11, NDUFS1, NEFH, NEFL, NFASC, NGF, NLRP2, NOS2, NOS3, NOTCH3, NPPA, NPR1, NPY, NTRK1, OPA1, OPA3, OTOF, PARP1, PDK3, PEX10, PJVK, PLAT, PLP1, PMP22, PNPLA6,
POLG, PPP2R2B, PPY, PRDX1, PRKCD, PRNP, PRPH, PRPS1, PRX, PSMD9, PTPN22, RAB7A, RELA, RETREG1, RWDD3, S100B, SACS, SCN10A, SCN11A, SCN9A, SDHA, SERPING1, SETX, SH3TC2, SIRT1,
SLC12A6, SLITRK6, SMN2, SNAP29, SOX2, SPAST, SPTLC1, SPTLC2, STXBP5L, SYT2, TBCB, TCF7L2, TDP1, TECTA, TFG, TGFB1, THBD, TKT, TLR4, TMEM126A, TNF, TNFRSF1A, TNFSF11, TP53, TRPV1,
TRPV4, TSFM, TTPA, TTR, TUBB2A, TWNK, TXN, TYMS, UCP2, UCP3, VCP, VEGFA, VIM, VRK1, WFS1, WNK1, XRCC3, YARS1
